microRNA set: D-amino acid catabolic process (GO:0019478)
Species: Mus musculus
Database: miEAA, GO Annotations indirect mature

microRNAs (3):
- mmu-miR-339-5p
- mmu-miR-3473c
- mmu-miR-653-5p
